Relations of Homo sapiens GRIK4 in curated interaction databases, through Pathway Commons

GRIK4 interacts with EGFR (BioGRID) [PMID 28065597]; GRIK2 (HPRD) [PMID 12954862]; PRKN (BioGRID) [PMID 35256949]; RAB5A (BioGRID) [PMID 15782196]; RUFY1 (BioGRID) [PMID 14617813].